dystonia 12
Rattus norvegicus, Rat Genome Database disease ontology annotations

A dystonia that is characterized by asymmetric dystonia and parkinsonism with abrupt onset in young adulthood that has material basis in autosomal dominant inheritance of heterozygous mutation in the gene encoding the alpha-3 subunit of the N,K-ATPase (ATP1A3) on chromosome 19q13.

Identifier: DOID:0090056
Synonyms: DYT12; rapid-onset dystonia-parkinsonism; RDP; TASK-SPECIFIC MOVEMENT DISORDER
Parent terms: is a autosomal dominant disease; is a dystonia
Evidence codes: ISO sequence orthology

Genes annotated directly (3):
- Atp1a3 (ATPase Na+/K+ transporting subunit alpha 3): ISO from OMIM; ISO from ClinVar PMID:14499619; ISO from CTD PMID:15260953; 1 more
- Pla2g6 (phospholipase A2 group VI): ISO PMID:19087156
- Scn2a (sodium voltage-gated channel alpha subunit 2): ISO from ClinVar PMID:25741868
